interleukin-33 receptor activity
Macaca mulatta, Gene Ontology annotations

Combining with interleukin-33 and transmitting the signal from one side of the membrane to the other to initiate a change in cell activity.

Identifier: GO:0002114
Synonyms: IL-33 receptor activity; IL-33R
Parent terms: is a cytokine receptor activity
Aspect: molecular function
Evidence codes: IEA electronic annotation

Genes annotated directly (2):
- IL1RAP (interleukin 1 receptor accessory protein): enables, IEA
- IL33R (interleukin 33 receptor): enables, IEA
